Organism: Homo sapiens
Source: miEAA, miRPathDB GO Biological process mature

microRNAs (9):
hsa-miR-195-5p, hsa-miR-133b, hsa-miR-15b-5p, hsa-miR-6838-5p, hsa-miR-497-5p, hsa-miR-424-5p, hsa-miR-223-3p, hsa-miR-15a-5p, hsa-miR-92a-3p

microRNA set: cytokinetic process
